type 3 melanocortin receptor binding
Sus scrofa, Gene Ontology annotations

Binding to a type 3 melanocortin receptor.

Identifier: GO:0031781
Parent terms: is a melanocortin receptor binding
Aspect: molecular function
Evidence codes: IBA biological aspect of ancestor; IEA electronic annotation; ISS sequence or structural similarity

Genes annotated directly (3):
- ASIP (agouti signaling protein): enables, IEA
- MRAP (melanocortin 2 receptor accessory protein): enables, IBA
- AGRP (agouti related neuropeptide): enables, ISS
